Organism: Homo sapiens
Source: Enrichr library DisGeNET
Set type: genes associated with a disease
Resource: https://www.disgenet.org

Genes (27):
- EWSR1 (EWS RNA binding protein 1)
- TGFBR2 (transforming growth factor beta receptor 2)
- CDKN2A (cyclin dependent kinase inhibitor 2A)
- CRTC1 (CREB regulated transcription coactivator 1)
- IGFBP1 (insulin like growth factor binding protein 1)
- NCOA3 (nuclear receptor coactivator 3)
- P2RX3 (purinergic receptor P2X 3)
- CASP3 (caspase 3)
- RUNX2 (RUNX family transcription factor 2)
- MMP2 (matrix metallopeptidase 2)
- PENK (proenkephalin)
- SPP1 (secreted phosphoprotein 1)
- MTAP (methylthioadenosine phosphorylase)
- CRH (corticotropin releasing hormone)
- TP53 (tumor protein p53)
- FOXP1 (forkhead box P1)
- BAP1 (BRCA1 associated deubiquitinase 1)
- VSNL1 (visinin like 1)
- ESR1 (estrogen receptor 1)
- P2RX7 (purinergic receptor P2X 7)
- MMP9 (matrix metallopeptidase 9)
- PTGS2 (prostaglandin-endoperoxide synthase 2)
- PLOD2 (procollagen-lysine,2-oxoglutarate 5-dioxygenase 2)
- MTOR (mechanistic target of rapamycin kinase)
- LRP2 (LDL receptor related protein 2)
- PLAU (plasminogen activator, urokinase)
- FSIP1 (fibrous sheath interacting protein 1)

Gene set: Malignant Bone Neoplasm
